Organism: Escherichia coli K-12
Source: Gene Ontology annotations
Aspect: biological process
Evidence codes: IEA electronic annotation

Genes annotated directly (2):
- thiH (2-iminoacetate synthase): involved in, IEA
- thiI (tRNA uridine 4-sulfurtransferase): involved in, IEA

Further genes annotated to more specific terms (63):
- accA (acetyl-CoA carboxyltransferase subunit alpha)
- accB (biotin carboxyl carrier protein)
- accC (biotin carboxylase)
- accD (acetyl-CoA carboxyltransferase subunit beta)
- aceF (pyruvate dehydrogenase E2 subunit)
- ackA (acetate kinase)
- acs (acetyl-CoA synthetase (AMP-forming))
- asd (aspartate-semialdehyde dehydrogenase)
- bidA (dethiobiotin synthetase BidA)
- bioA (adenosylmethionine-8-amino-7-oxononanoate aminotransferase)
- bioB (biotin synthase)
- bioC (malonyl-acyl carrier protein methyltransferase)
- bioD (dethiobiotin synthetase)
- bioF (8-amino-7-oxononanoate synthase)
- bioH (pimeloyl-acyl carrier protein methyl ester esterase)
- birA (DNA-binding transcriptional repressor/biotin-)
- cbl (DNA-binding transcriptional activator Cbl)
- coaA (pantothenate kinase)
- coaD (pantetheine-phosphate adenylyltransferase)
- coaE (dephospho-CoA kinase)
- cof (HMP-PP phosphatase)
- cysB (DNA-binding transcriptional dual regulator CysB)
- cysC (adenylyl-sulfate kinase)
- cysD (sulfate adenylyltransferase subunit 2)
- cysE (serine acetyltransferase)
- cysH (phosphoadenosine phosphosulfate reductase)
- cysI (sulfite reductase, hemoprotein subunit)
- cysJ (sulfite reductase, flavoprotein subunit)
- cysK (cysteine synthase A)
- cysM (cysteine synthase B)
- cysN (sulfate adenylyltransferase subunit 1)
- cysZ (sulfate:H(+) symporter)
- dfp (fused 4'-phosphopantothenoylcysteine decarboxylase and phosphopantothenoylcysteine synthetase)
- dxs (1-deoxy-D-xylulose-5-phosphate synthase)
- fabG (3-oxoacyl-)
- fabI (enoyl-)
- gshA (glutamate--cysteine ligase)
- gshB (glutathione synthetase)
- iscS (cysteine desulfurase IscS)
- lipA (lipoyl synthase)
- lipB (lipoyl(octanoyl) transferase)
- metA (homoserine O-succinyltransferase)
- metB (O-succinylhomoserine(thiol)-lyase/O-succinylhomoserine lyase)
- metE (cobalamin-independent homocysteine transmethylase)
- metF (5,10-methylenetetrahydrofolate reductase)
- metH (cobalamin-dependent methionine synthase)
- metK (methionine adenosyltransferase)
- metL (fused aspartate kinase/homoserine dehydrogenase 2)
- mmuM (homocysteine S-methyltransferase)
- pdxK (pyridoxine/pyridoxal/pyridoxamine kinase)
- pta (phosphate acetyltransferase)
- thiC (phosphomethylpyrimidine synthase)
- thiD (bifunctional hydroxymethylpyrimidine kinase/phosphomethylpyrimidine kinase)
- thiE (thiamine phosphate synthase)
- thiF (sulfur carrier protein ThiS adenylyltransferase)
- thiG (1-deoxy-D-xylulose 5-phosphate:thiol sulfurtransferase)
- thiK (thiamine kinase)
- thiL (thiamine monophosphate kinase)
- thiM (hydroxyethylthiazole kinase)
- thiS (sulfur carrier protein ThiS)
- thrA (fused aspartate kinase/homoserine dehydrogenase 1)
- wcaB (colanic acid biosynthesis acetyltransferase WcaB)
- yhfS (putative aminotransferase YhfS)

GO term: sulfur compound biosynthetic process
The chemical reactions and pathways resulting in the formation of compounds that contain sulfur, such as the amino acids methionine and cysteine or the tripeptide glutathione.
Identifier: GO:0044272
Synonyms: sulfur compound anabolism; sulfur compound biosynthesis; sulfur compound formation; sulfur compound synthesis
Parent terms: is a sulfur compound metabolic process; is a biosynthetic process
Child terms with annotated genes: sulfur amino acid biosynthetic process (19); S-adenosylmethionine biosynthetic process (1); glutathione biosynthetic process (2); biotin biosynthetic process (10); lipoate biosynthetic process (2); coenzyme A biosynthetic process (4); thiamine-containing compound biosynthetic process (15); thiazole biosynthetic process (3); hydrogen sulfide biosynthetic process (6); acyl-CoA biosynthetic process (8)
